Organism: Macaca mulatta
Source: Gene Ontology annotations
Aspect: biological process
Evidence codes: IEA electronic annotation; ISS sequence or structural similarity

Genes annotated directly (3):
- ASCL3 (achaete-scute family bHLH transcription factor 3): involved in, IEA
- FGF10 (fibroblast growth factor 10): involved in, IEA
- NKX3-1 (NK3 homeobox 1): involved in, ISS

Further genes annotated to more specific terms (3):
- TGFB1 (transforming growth factor beta 1)
- TGFB2 (transforming growth factor beta 2)
- TGFB3 (transforming growth factor beta 3)

GO term: salivary gland development
The process whose specific outcome is the progression of the salivary gland over time, from its formation to the mature structure. Salivary glands include any of the saliva-secreting exocrine glands of the oral cavity.
Identifier: GO:0007431
Parent terms: is a gland development; part of exocrine system development
Child terms with annotated genes: salivary gland morphogenesis (4)
